# PD119432

Organism: Homo sapiens
Source: Probes & Drugs

Targets (10):
- CSF1R (colony stimulating factor 1 receptor): biochemical pActivity 6.2
- DYRK3 (dual specificity tyrosine phosphorylation regulated kinase 3): biochemical pActivity 6.2
- JUN (Jun proto-oncogene, AP-1 transcription factor subunit): cellular pActivity 6.5
- MAPK1 (mitogen-activated protein kinase 1): biochemical pActivity 6.2
- MAPK10 (mitogen-activated protein kinase 10): biochemical pActivity 7.91
- MAPK8 (mitogen-activated protein kinase 8): biochemical pActivity 8.02
- MAPK9 (mitogen-activated protein kinase 9): biochemical pActivity 6.92
- PRKD2 (protein kinase D2): biochemical pActivity 5.6
- PRKD3 (protein kinase D3): biochemical pActivity 5.5
- RPS27 (ribosomal protein S27): biochemical pActivity 6.25
